Organism: Homo sapiens
Source: Enrichr library Virus-Host PPI P-HIPSTer 2020
Set type: human proteins that interact, or are predicted to interact, with a virus or viral protein
Resource: http://phipster.org/

Genes (424):
MARK2, CDKL4, YWHAE, ALK, GRAPL, STAC3, FASLG, ITK, APP, GRK2, PSMD4, CDK20, MYLK2, MAPK3, CAMK1, MATK, PAK1, SSH2, STK26, DIPK2A, HIPK4, SBK1, PKDCC, CSNK2A3, NDUFA9,
PKN3, TEC, RUNX1T1, ABL1, COQ8B, INSR, SFN, ERBB3, LIMK1, ACVR1C, MYC, OXSR1, HSPA8, ULK4, SBK3, PRKAB2, CCNE1, IRAK1, PLK1, ATM, TTBK1, LY6G6F, CCNG2, TP53, DYRK3,
CUL1, LATS1, RET, PDGFRB, CSNK1A1, CUL4A, ATP1B1, SRPK1, ADRB2, HIPK1, MARK4, UBD, CABLES1, TAOK1, BMPR1A, YWHAQ, FMNL3, GAK, NEK4, IRS4, PRKAR1B, TRIB1, CCNA2, VCP, TESK2,
NEK10, RPS6KB1, CDKN2A, TBCK, HCK, PDPK2P, BTK, ITGA4, EPHA5, BMPR1B, TGFBR1, PRKX, MAP3K11, SCYL2, PRKCE, ADGRG2, MAST3, WEE2, DYRK1A, DAAM1, PRKAR2A, RHOF, BRAF, NCF4, ACVR2B,
AAK1, MAP3K4, DENND5A, SH3YL1, STK17B, RPS6KC1, STK40, IRS1, GRK5, CSNK2A1, PLS3, WASF1, IRAK4, DCLK2, GRB2, STK32C, PAICS, PRKD1, ESR1, FGFR2, SRMS, RAB6C, OMG, LRRK2, PDE4D,
STK3, HSP90AB1, CDK5, PLEKHA7, STK4, PRKCB, ULK2, ELAVL1, LILRB1, STAC, TNK1, CAMK1D, MYLK4, MAPK4, NEK3, HIPK3, KIT, CCND2, MAP3K5, GRK7, JAK3, EZR, HOXB2, YWHAZ, GRK4,
RSKR, PCK1, EPHA6, SCYL3, EP300, PRKCZ, PDPK1, EIF4A3, CCND3, PRKAA1, EPHA10, GRK1, PRKCQ, CELSR1, JAK2, GSK3B, SH2D4B, SRPK2, EPHA3, PRKACA, RAD23B, COQ8A, BAG3, STK24, ROCK2,
STAT3, MAP3K7, CSK, MAP3K19, MYLK3, KALRN, PHLPP1, CTDP1, CCNB1, NEK11, PRKY, LYN, CDK4, HUNK, KANK4, PRKD3, PIM1, CCNL2, NEK9, RPS6KA3, MINK1, SUMO1, NOTCH1, PKMYT1, CDK5R2,
PRKACB, BMX, IRS2, STK32A, SIK3, TSSK3, STK11, PIM3, ARHGAP23, CDC42, MAST2, PRKG2, RPS6KL1, BRCA1, CSNK1G3, PNCK, FN1, PDGFRA, CSNK1A1L, SH2D6, NPR1, BARD1, SYK, PAK4, MAPK8IP3,
CHUK, CDKL2, MAP3K2, DIPK1A, GSK3A, CDK11A, TTN, CPNE7, EPHB2, CTR9, SRC, JAK1, CDK2, CCNA1, NFKB1, NRBP1, MAPKAPK2, RPL27A, MAP4K5, DAPK1, SGK2, NRBP2, KDR, EPHB1, LCK,
TRIM9, SH3D19, CCNYL1, ITPR3, MAPK8, RPS6KA5, EML6, TEX14, PSKH2, STKLD1, PSKH1, CTNNB1, PAK2, NIM1K, EIF2AK2, MAP3K10, MAP3K3, PCLO, STK32B, FMNL1, VCPIP1, ILK, ABL2, MACF1, CUL3,
CCNYL3, LMTK3, CSNK1G2, MAPK15, MAPK12, TRIB2, SBK2, NLK, ASAP1, CCNY, STK25, MMS19, BCR, YWHAG, PRSS3, PTPRR, UBC, HIPK2, PRKCA, SGK3, SH2D4A, IKBKE, MAP2K7, SH3RF3, MALT1,
SIRT1, CCNG1, RIOK3, EPHB6, MYLK, PFKFB1, CCND1, MEF2C, ARHGAP20, FYN, HSP90AA1, HDAC1, PTPN7, PFAS, YWHAH, NEK7, DOCK5, PKM, CAB39, FGFR1, NEK5, RPS6KA1, MAP3K8, CDK11B, BMPR2,
PRKAB1, TAP2, CDK7, MAPKAPK5, TNK2, DCLK1, MAST4, CSNK1G1, CSNK2A2, PKN1, ADCK5, MAK, CHEK1, ADCK2, CDK1, MEF2A, HSPA4, ADCK1, RAF1, MSN, TRIB3, AURKA, MAP3K14, MUSK, YWHAB,
PPARGC1A, ARHGEF11, SH2D7, PDIK1L, CCNT1, NUAK1, HNRNPA2B1, ERN2, ERBB2, AURKB, CCNP, CSNK2B, MAPK7, RBM24, CAMKK1, EGFR, CSNK1E, EVL, SHF, CABLES2, TSSK2, MARK3, SQSTM1, DAPK3, STK33,
CDK5R1, PRKCH, ERBB4, MAPK8IP1, GIN1, CCNYL2, ULK1, MAP2K1, PRKAR2B, PTK6, MAP4K3, EML5, MAP2K3, PLK2, RAPH1, MAP4K1, CAMKK2, MAP2K2, AKT1, TSSK6, MAPK1, CAMKV, MAPKAPK3, SCYL1, ENAH,
MAP2K5, STK31, GLIS3, VARS1, DIAPH1, RAB24, PHKG2, PTK2B, ANKEF1, RHOA, PXK, CDK9, PRKCD, SHANK3, DAPK2, CIT, TRPM1, TRIM28, PTK2, USP39, SH3RF2, CDK18, COBL, STAT1

Gene list: Human alphaherpesvirus 1 tegument serine/threonine protein kinase (gene: UL13)
